Organism: Caenorhabditis elegans
Source: TargetScan Worm 6.2
Method: predicted from conserved seed matches in 3' UTRs; 8mer sites are usually the strongest, then 7mer-m8 and 7mer-A1

Predicted targets with a conserved site (217):
aakg-4, aat-2, ace-3, acn-1, acp-1, adbp-1, adm-4, adt-1, aexr-3, akap-1, alpha-mannosidase, arrd-25, asns-2, atgp-2, ATPase, B0336.12, bus-19, C01B10.11, C10B5.3, C16D9.6, C23G10.11, C27H5.2, C35D10.12, cab-1, cars-1,
cdh-9, ceh-1, ceh-79, chp-1, chtl-1, crh-1, crp-1, cut-4, daf-12, daf-16, dbd-19, ddr-2, del-2, dhhc-8, dkf-2, dmd-10, dmsr-8, eas-1, efn-4, egl-13, epn-1, erm-1, exp-2, F11A10.5, F13G3.7,
F13H8.11, F19C7.8, F23F1.2, F31E3.2, F35D2.3, F46C5.1, F46H5.5, F53B1.8, famh-136, fkb-6, frh-1, gcc-1, gcy-13, glb-24, glb-3, glb-9, glt-6, gly-13, gly-7, gyg-1, H03E18.2, hid-1, hot-3, hrg-14, hrpa-2,
iars-1, imp-3, imph-1, inx-1, K04F10.3, K07H8.2, kcc-1, ketn-1, ksr-2, larp-5, let-60, lgc-47, lipase, lmd-1, lrch-1, lron-12, M02B1.3, M03E7.2, M03F8.6, M117.1, mab-5, mars-1, mca-1, mct-4, mdt-15,
mec-2, melo-2, miz-1, mlck-1, mlt-9, mop-25.1, mrck-1, ncs-6, ncx-2, ndx-9, nfm-1, nhr-17, nhr-21, nhr-31, nhr-4, nhr-6, nmy-1, npp-7, npr-1, npr-28, nssp-16, nssp-66, paa-1, pad-1, pag-3,
pde-2, pdzd-8, pek-1, pho-5, phosphatase, pifk-1B, pix-1, pnk-4, pps-1, pqm-1, prdh-1, protease, pssy-1, ptb-1, ptr-11, qars-1, R02F11.3, R04E5.7, R05G6.10, R10D12.1, R12B2.8, R12E2.15, R148.3, R186.3, rab-8,
rap-1, rgef-1, rskn-2, scd-2, scpl-1, sec-24.2, sek-1, sek-3, sel-10, sft-4, siah-1, slc-17.1, slc-17.7, smap-1, snf-1, somi-1, sptf-1, spv-1, sulp-1, sur-6, T01D3.3, T01G1.2, T01H3.3, T04F8.2, T07F12.4,
T09F3.2, T13H5.1, T14G8.3, T15B12.1, T19C4.5, T23F11.4, T24B8.7, T28B11.1, tax-6, tct-1, thoc-2, tlk-1, tmc-1, tmem-184, toc-1, tpa-1, twk-13, twk-25, twk-7, ubc-3, unc-112, unc-6, unc-89, unc-96, vab-3,
vps-35, vps-72, W04G3.7, wrm-1, Y105C5A.15, Y41E3.7, Y45G12B.2, Y45G5AM.6, Y62E10A.13, Y73F8A.32, Y73F8A.5, ZC449.4, ZK563.2, ZK816.1, ZK856.11, ztf-7, zyg-1

microRNA family (representative): cel-miR-50
